Organism: Drosophila melanogaster
Source: FlyEnrichr library GO Biological Process GeneRIF
Set type: genes linked to the term through PubMed papers that mention both

Genes (10):
- Mondo (mondo)
- wupA (wings up A)
- 3772689
- tw (twisted)
- Lac (Lachesin)
- rt (rotated abdomen)
- Dg (Dystroglycan)
- fln (flightin)
- up (upheld)
- Acer (Angiotensin-converting enzyme-related)

Gene list: regulation of striated muscle contraction (GO:0006942)
